GO term: assembly of large subunit precursor of preribosome
Species: Macaca mulatta
Database: Gene Ontology annotations
Description: The aggregation, arrangement and bonding together of a set of components to form the large subunit precursor of the preribosome.
Identifier: GO:1902626
Synonyms: preribosome, large subunit precursor formation
Parent terms: is a protein-RNA complex assembly; part of ribosomal large subunit assembly
Aspect: biological process
Evidence codes: IBA biological aspect of ancestor

Genes annotated directly (1):
- EIF6 (eukaryotic translation initiation factor 6): involved in, IBA
